Viola odorata: curated Gene Ontology annotations
Source: UniProt-GOA
Evidence codes: IDA direct assay; ISS sequence or structural similarity

defense response (biological process, GO:0006952)
- Voc1 (Cycloviolacin-O8): involved in, ISS
- P58434 (Cycloviolacin-O2): involved in, IDA PMID:12477048
- P58438 (Cycloviolacin-O6): involved in, ISS
- Voc2 (Cycloviolacin-O11): involved in, ISS
- P83839 (Vodo peptide M): involved in, ISS
- P83836 (Cycloviolacin-O12): involved in, ISS
- P58441 (Cycloviolacin-O9): involved in, ISS
- P58437 (Cycloviolacin-O5): involved in, ISS
- P58442 (Cycloviolacin-O10): involved in, ISS
- P58439 (Cycloviolacin-O7): involved in, ISS
- P58436 (Cycloviolacin-O4): involved in, ISS
- P58435 (Cycloviolacin-O3): involved in, ISS
- P83838 (Vodo peptide N): involved in, ISS
